# Fetal Development-L1-Excitatory Neurons

Organism: Homo sapiens
Source: Enrichr library Azimuth 2023
Set type: marker genes of a cell type
Resource: https://azimuth.hubmapconsortium.org/

Genes (9):
DLGAP1, GPM6A, LRRC7, NKAIN2, NRXN1, PTPRD, ROBO2, SOX5, TMEM108
